Organism: Homo sapiens
Source: Enrichr library DisGeNET
Set type: genes associated with a disease
Resource: https://www.disgenet.org

Genes (933):
KNG1, HYAL1, SMG1, MSH3, SEC14L2, HSPB3, RHOA, RNU6-6P, CD1A, SULT1E1, DCTN6, DEFB103A, CSMD1, APRG1, TBCK, CDC42, MMRN1, ADAMTS13, DDR2, XRCC6P5, RFC1, CCR4, KRT17, BRAF, MIR212,
SNORD44, JAK1, CST3, RASSF1, DCC, ATP5MC2, DSC1, GADD45A, SERPINE1, MIR149, PLAGL1, MAGEA3, IGFBP5, BBC3, MIR99A, KIF1A, HDAC1, LAMA3, PRKCA, CCL22, HSPB2, TP73, MME, CCNA1, CLPTM1L,
PIK3CB, TNFRSF10A, CXCR4, CASP6, MARK2, CRABP2, PTEN, ZFHX3, EGF, RAD51C, STAT1, ZEB2, LY6D, ABCB1, PMPCB, ARF6, LOX, BIRC5, XIAP, TRIP13, MGMT, CXCL5, EPHB4, SLC25A16, EBI3,
TMPRSS13, TACR1, TNC, CRABP1, JUN, MIR155, MMP2, MIRLET7B, FOXM1, FASLG, ELF3, AGR2, ALPI, AJUBA, LGALS3, LGALS1, TCF21, ING4, SLC2A1, BCL10, CRYZ, HRAS, KLRC4-KLRK1, ZFYVE9, ZNRD2,
GSTT1, MMP3, SPHK1, ATM, SOD2, MDS2, CSTA, CXADR, ERCC1, MIR150, SATB2, HRG, IGFBP3, NFKB2, BMI1, CDK2, CST5, CBLL2, BSG, STK11, VIM, HOTAIR, RELA, CTTN, TNFRSF10B,
CTCFL, PTK2, NUP62, SOX2, TNFSF10, GPX1, CD46, RAF1, TERT, NQO1, ZFP36, SRPK2, IL1RAP, ATP12A, IL4, MYCBPAP, TGFBR1, MIR93, ZACN, PSMD9, CASP9, MAP2K1, PDCD4, MIR222, MYLIP,
MIR874, MYBBP1A, CIP2A, GNG7, NHERF2, PDCD1, SEPTIN4, ACKR3, NFE2L2, TP53INP2, WNK1, SLCO6A1, MIR300, EGFR, MAU2, MIRLET7D, MIR106B, MIR21, XPA, ITGA9, MIR134, ARHGAP24, RALBP1, MIR1275, SRRM2,
LPAR2, SHMT1, GAB1, CEBPB, SHMT2, ABCC2, CYP19A1, IFNL3, CDC25A, AKR1A1, SULT1A1, GRPR, SEMA4D, PTHLH, CBS, PROM1, SERPINA5, RPS6KA3, ADAM12, REV3L, ABCC1, PDE5A, NMU, TSC2, ATP7B,
EPHB2, SETD2, MLXIP, TBP, CSH2, KLK8, COL11A2, CXCL14, MIR374A, PTGER3, NCAM1, MAGEA1, CT55, SYT1, PRKDC, TLR4, MYC, DDC, FANCF, MAP3K8, SNORD14E, NDN, ADH7, UBE2Q2, MAP3K7,
MIR30A, PRF1, NFYA, NUAK1, TRIM32, SLC38A7, SH3BP4, GALR2, DDIT4, XPC, NTSR1, ARHGAP1, CTNNA2, SH3KBP1, IGF2R, SIRT4, ADRA1A, RNASE3, ERBB3, ITGB1, JUNB, CBL, FCGR3B, RAC1, SMYD2,
MRC1, PUF60, PTX3, ELAVL1, LPAR4, TNNI3K, CCDC88A, NCBP2, MIR107, CANX, S100A9, COL18A1, TMC8, CEBPA, ITGB4, DUSP1, PLEC, CSNK2A2, MAPK3, ATP5F1A, PRDX2, MAP2K2, PPIG, SCAF11, CD274,
WT1, TRPM3, MIR499A, DNMT3B, RAP1A, KLRK1, SLCO2A1, SLC12A9, RBP3, MMP9, TNFAIP8, MET, PARP1, ALDH2, SDC1, MIR196A2, TRAF4, MMP1, LOXL4, PDPN, CAT, SLC17A5, RAB25, MICA, IL1A,
HOXB9, CRTAP, HGF, RRM2, CDKN2A, RABGEF1, ASAP1, ERBB4, NTNG1, STK17A, IFI27, CXCR6, MAGT1, PIK3CG, CRP, TIMP2, MUC1, DTX1, CYP2C19, MIR137, MRPL28, NEUROD1, CHRNA4, HPGDS, ERGIC1,
AP1G1, MICU1, GPD1L, NEIL1, CENPF, CRYAB, HOXA5, GLB1, NOS3, SERPINB13, PTGS2, VTN, IL2, CKAP4, SET, MPEG1, LYVE1, MIR885, MIR9-3, NOS2, IL6ST, TXNRD1, ANO1, MAGEB6, HNF4A,
GNAS, JAG1, FKBP4, SSTR4, LMLN, NAT1, SESN2, PGBD3, DST, KDM6B, GALR1, FBXW7, EIF2AK2, CDK1, ADH1B, RECQL, DIABLO, MIR205, SEMA3A, RIPK1, ATP5MC1, CASR, CYP2E1, MIR630, CDK5,
FGF2, GSM1, BHMT, ING2, TWIST2, SLC52A2, GPR42, SKOR2, STAT5B, GZMM, CLU, MTHFR, XRCC6, TP53I3, IRF6, FOXO3, CYP2J2, SCYL1, POU5F1, ANXA5, MLH1, DUSP4, TBC1D9, MLRL, AKT1,
SOX4, HIC1, CSF2, SULF1, CSH1, ANXA1, GLI1, MAPK14, AURKB, RAD51, HBEGF, ID2, SERPINA7, NEK7, RPS27, CD47, CYTIP, U2AF1, SAXO5, EPHX1, TAC1, NTRK1, FOS, TGFA, CA9,
MIR372, GNB3, LATS1, DEK, CSF3, MTOR, MAP2K7, HSPB1, AREG, ITGA2, LDHA, SNAI2, RPL14, YWHAZ, ESR2, PITX2, MRPL41, BCL11B, SLCO1A2, CCNL1, ABL1, KLF4, HSPA5, TMED7-TICAM2, GAPDH,
SMAD2, CYGB, IGF1, ERCC5, NFKB1, CCN2, CCND1, TIMM8A, PMAIP1, CD34, NSD2, COMMD3-BMI1, SMAD3, PWAR1, TWSG1, CST6, HSPA4, FGFR4, IAPP, NOX4, MVP, RBX1, CTNND1, ADH1C, KIF22,
GPR4, CCR7, MAPK10, MAGEB2, TRIM33, IFNB1, MIR302A, SST, SCD, BRS3, YAP1, FSCN1, ING1, ADAM17, IL13RA2, STAT3, CD200, HOXD10, MED15, MIR98, CDH13, TERF2IP, MTUS1, BAX, HOXC6,
TNFSF11, SPP1, TYMS, CLOCK, CDKN1A, NXT1, WRN, MT-CO2, MIR186, MIR934, CYP2C9, TP63, EDNRB, RIGI, REL, SH3GL2, ATN1, HELQ, BCL2, NLRP3, NLRP2, STAT5A, RHOBTB2, LRPPRC, NEDD9,
KRT19, PLCE1, H2AX, MERTK, MIR204, NANS, MCL1, FZR1, TUBB4B, KISS1, PER1, FANCC, RAP1GAP, PPFIA1, EGLN1, TKTL1, SLC22A3, ZNF331, EPO, CSPG4, SNORD14C, CXCL8, ISYNA1, ING3, FGFR1,
TP53BP1, GPNMB, MIF, NTS, CYP1A1, TFAP2A, MIR146A, CDH1, CSF1R, IL4R, FGFR2, SLC7A5, SMARCA2, COMMD1, PIK3CD, SEMA6A, PTPA, DUSP5, GCLC, STIM1, SMURF1, ULBP1, PDGFRA, TNFAIP2, NSDHL,
MIR19A, HMGB2, DLC1, PRIMA1, ULK1, CERS1, CYP1B1, FOSB, FHIT, MIR34A, CERS6, BCL2L1, JAK2, PXN, IGFBP7, IDH2, UPRT, KRAS, DDIT3, ATF2, E2F2, EGR1, FCGR3A, PER3, EGLN3,
EIF4E, SLC3A2, MIR9-1, CDKN3, TGFB1, ISG20, SOCS3, SPARC, CD9, HIF1A, TP53, IFNA13, CYP26A1, KDR, ARHGAP21, MDM4, PTCH1, NOTCH1, MIR31, BRIP1, MIR135B, TACSTD2, MARCHF8, SLCO2B1, TTK,
EZH2, CYP2D6, EREG, MTHFD1, MDM2, PNO1, HSD17B12, SLPI, GAL, XRCC1, TXN, NCF2, CD163, SSTR1, HMOX1, PTBP1, CD69, MIR143, DNMT1, ERCC2, BIRC2, CYP1A2, MIR375, MIR191, GRP,
CHEK1, SNORD35B, S100A7, LAMP1, RIMS2, PKLR, CASP7, NXF1, CUX1, IL6, GPI, IVL, BDNF, MMP14, GSTM1, MST1, MIR200C, S100A2, USP4, E2F7, CAV1, RPE65, CDH2, TSC1, RARB,
OGG1, BUB1, WWOX, RAD21, GEMIN2, DCTN4, TMED7, DECR1, OGFR, RARG, H3C11, APOBEC3B, SUB1, SERPINB4, ERCC6, DKK3, PIK3CA, ANXA2, EP300, INTS2, SOCS1, GABPA, MSMB, SOAT1, ZBTB32,
CDK9, DEFB103B, EPHA2, HOXA9, SFRP4, ARHGEF28, SERPINB3, NR4A2, ERCC4, CDK4, EPHA3, GSTK1, GTF2H1, TRIM24, DAP, GAST, PLAAT4, MTRR, MIR363, TFDP2, TMC6, NAMPT, ALOX5, GORASP1, DCUN1D1,
APEX1, OBP2A, ECT2, CEACAM6, CYP2A6, POLB, IFI16, FLOT2, ADORA2A, TGFBR2, RHOC, MIR574, PIN1, TXNIP, KRT5, CASP8, MIR184, SERPINB2, MAPK9, MIR200B, MIR29A, FES, ABCG2, ARID2, PDGFA,
VDR, CEP55, S100A4, HP, SFN, CDKN1C, HSF2, BRCA2, XIRP1, UQCRFS1, PRLR, PCSK7, XRCC3, SMAD4, NDRG1, ATP5PF, WNT3A, TBX3, IL2RA, SLCO1B3, MIR27A, RACGAP1, LIG4, FARP2, FAS,
PRDX4, CLUH, IRX1, GDF15, ACHE, IFNG, POLD1, VEGFA, WEE1, NCR1, HLA-A, MAL, TICAM2, USO1, MIR10B, FGF3, FN1, SNORD15A, F2R, HOXD@, BCL2L11, MTDH, MIR26B, RPS29, GPAA1,
RCHY1, EDNRA, KHDRBS1, ETS1, COL11A1, SAT1, CD44, TNF, ERBB2, ESR1, ARPC5, GATM, MEFV, B2M, EXT1, HOPX, NDUFA13, PTPRJ, RASSF3, TRAF3, CST2, SGSM3, IL24, PTPRT, TAP1,
HOXD11, IL18R1, NME1, SQSTM1, IDUA, MTR, SNORD14D, PPP2R1A, ATG7, EPHA1, NR1I2, TPX2, E2F1, CHEK2, IL32, CDKN2B, ALDH1A1, VAMP7, ALCAM, FSD1L, RBMS3, ABCC3, FADD, AURKA, CCDC8,
SIRT1, TAGLN2, LIMD1, VEGFC, FLNB, LPP, TUSC2, RACK1, IL13, XRCC5, HELLS, FSD1, DICER1, KL, DNAJC2, MIR15A, TFRC, GSTM2, PRKN, DELEC1, MAPK1, UVRAG, CTNNAL1, WNT1, ROBO3,
HDAC9, ADRA2B, SFRP1, KIF11, NCOR2, RAD17, MIR100, MYO1B, OR10A4, HPSE, ENG, CCL2, RITA1, NAA25, CHAC1, AXL, CD247, IFNA1, CASP3, MIR145, NBN, S100A8, KCNH1, TLR8, ATF4,
MAPK8, AVP, AHR, CREBBP, BRCA1, GNE, SAI1, DAPK1, SIRT3, MUL1, CTNNB1, HMGA2, CTDSPL, MIR29C, FOXP3, TRPC6, GSTP1, DOT1L, TSPAN31, LY6K, TMPRSS11E, TWIST1, IGF1R, KCNH2, KLF6,
MSH2, PTPN13, CXCL12, FGFR3, LINC01194, MIR203A, JUND, TIMP3

Gene set: Squamous cell carcinoma of the head and neck
